Gene list: BIOCARTA_BIOPEPTIDES_PATHWAY
Species: Mus musculus
Database: MSigDB 2026.2.Mm, BioCarta pathways
Description: Bioactive Peptide Induced Signaling Pathway. Many different peptides act as signaling molecules, including the proinflammatory peptide bradykinin, the protease enzyme thrombin, and the blood pressure regulating peptide angiotensin. While these three proteins are distinct in their sequence and physiology, and act through different cell surface receptors, they share in a common class of cell surface receptors called G-protein coupled receptors (GPCRs). Other polypeptide ligands of GPCRs include vasopressin, oxytocin, somatostatin, neuropeptide Y, GnRH, leutinizing hormone, follicle stimulating hormone, parathyroid hormone, orexins, urotensin II, endorphins, enkephalins, and many others. GPCRs are a broad and diverse gene family that respond not only to peptide ligands but also small molecule neurotransmitters (acetylcholine, dopamine, serotonin and adrenaline), light, odorants, taste, lipids, nucleotides, and ions. The main signaling mechanism used by GPCRs is to interact with G-protein GTPase proteins coupled to downstream second messenger systems including intracellular calcium release and cAMP production. The intracellular signaling systems used by peptide GPCRs are similar to those used by all GPCRs, and are typically classified according to the G-protein they interact with and the second messenger system that is activated. For Gs-coupled GPCRs, activation of the G-protein Gs by receptor stimulates the downstream activation of adenylate cyclase and the production of cyclic AMP, while Gi-coupled receptors inhibit cAMP production. One of the key results of cAMP production is activation of protein kinase A. Gq-coupled receptors stimulate phospholipase C, releasing IP3 and diacylglycerol. IP3 binds to a receptor in the ER to cause the release of intracellular calcium, and the subsequent activation of protein kinase C, calmodulin-dependent pathways. In addition to these second messenger signaling systems for GPCRs, GPCR pathways exhibit crosstalk with other signaling pathways including tyrosine kinase growth factor receptors and map kinase pathways. Transactivation of either receptor tyrosine kinases like the EGF receptor or focal adhesion complexes can stimulate ras activation through the adaptor proteins Shc, Grb2 and Sos, and downstream Map kinases activating Erk1 and Erk2. Src kinases may also play an essential intermediary role in the activation of ras and map kinase pathways by GPCRs.

Members (28):
- Agt (angiotensinogen)
- Agtr2 (angiotensin II receptor, type 2)
- Calm1 (calmodulin 1)
- Calm3 (calmodulin 3)
- Cdk5 (cyclin dependent kinase 5)
- F2 (coagulation factor II)
- Fyn (Fyn proto-oncogene, Src family tyrosine kinase)
- Gna11 (guanine nucleotide binding protein, alpha 11)
- Grb2 (growth factor receptor bound protein 2)
- Hras (Hras proto-oncogene, GTPase)
- Jak2 (Janus kinase 2)
- Map2k1 (mitogen-activated protein kinase kinase 1)
- Map2k2 (mitogen-activated protein kinase kinase 2)
- Mapk1 (mitogen-activated protein kinase 1)
- Mapk14 (mitogen-activated protein kinase 14)
- Mapk3 (mitogen-activated protein kinase 3)
- Mapk8 (mitogen-activated protein kinase 8)
- Mylk (myosin, light polypeptide kinase)
- Plcg1 (phospholipase C, gamma 1)
- Prkca (protein kinase C, alpha)
- Prkcb (protein kinase C, beta)
- Ptk2b (PTK2 protein tyrosine kinase 2 beta)
- Raf1 (Raf1 proto-oncogene, serine/threonine kinase)
- Shc1 (src homology 2 domain-containing transforming protein C1)
- Sos1 (SOS Ras/Rac guanine nucleotide exchange factor 1)
- Stat1 (signal transducer and activator of transcription 1)
- Stat3 (signal transducer and activator of transcription 3)
- Stat5a (signal transducer and activator of transcription 5A)
